# GMPR2

Organism: Homo sapiens
Source: miEAA, NPInter mature

microRNAs (10):
- hsa-miR-103a-2-5p
- hsa-miR-1271-3p
- hsa-miR-144-3p
- hsa-miR-182-3p
- hsa-miR-18a-3p
- hsa-miR-18b-5p
- hsa-miR-193b-3p
- hsa-miR-27b-3p
- hsa-miR-4735-5p
- hsa-miR-96-5p
